Organism: Homo sapiens
Source: Enrichr library Cancer Cell Line Encyclopedia
Set type: genes highly expressed in a cancer cell line relative to other lines
Resource: https://portals.broadinstitute.org/ccle/home

Genes (195):
A2ML1 ADAM3A ADGRF4 ALOX12 ALOX12B ALOXE3 APOBEC3A ARHGEF37 ARTN B3GNT8 BICDL2 BNC1 C1orf74 CALML3 CAPNS2 CCDC17 CD14 CERS3 CFB CIMAP1B CLCA4 CNGA1 COL8A2 COMMD2 CSHL1
CXCL10 CXCL11 CYP4F12 DAB2IP DENND2C DKFZP434J0226 DSC3 DSG3 DUOX1 DUOX2 DUOXA1 ECM2 EIF2A ENTPD2 ENTPD3 ERP44 ETV7 EXD3 FAT2 FATE1 FEM1B FGF11 FNDC8 FRYL FUT2
FXR1 GBP1P1 GBP4 GBP6 GJB5 GJB6 GJD3 GPR15LG GPR68 GPR87 HAMP HERC6 HES2 HORMAD1 IFIT2 IFNL1 IFNL2 IL17C IL1A IL1B IL1RN IL20RB IL36A IL36G IRF6
IRX4 ITPKC IVL KLC3 KLHDC7B KLK7 KLK8 KPNA4 KRT14 KRT16 KRT17 KRT4 KRT5 KRT6A KRT6B KRT6C KRT77 LAMP3 LINC00475 LOC100505668 LOC100506397 LOC100507675 LOC100652770 LOC100652861 LOC148696
LOC440173 LOC654780 LOC730091 LRRC8A LTO1 LY6D LYLDT1 LYPD3 MFN1 MIB2 MIR205 MMP28 MUC4 MXD1 MYEOV MYNN NECTIN4 NFXL1 NIPAL4 NOD2 NR1D1 NRARP PER1 PGLYRP3 PGLYRP4
PHC3 PI3 PIK3IP1 PKP1 PLD2 PMFBP1 PNLIPRP3 PPFIA1 PROM2 PSCA RAET1E RAPGEFL1 RASIP1 RBM46 REG1CP RHCG RNASE7 RNF13 RSAD2 RTP3 S100A12 S100A8 S100A9 SACK1A SBSN
SCEL SCGB1A1 SEC14L2 SEC62 SERP1 SERPINA3 SERPINB13 SERPINB3 SERPINB4 SERPINB7 SERPINB9P1 SIAH2 SLAIN2 SLC15A3 SLC35G3 SLC39A2 SLC52A1 SLC6A14 SLC6A9 SLCO2A1 SPRR1A SPRR1B SPRR2A TBL1XR1 TDRD5
TFCP2L1 TGM1 THBD TLR2 TNFSF10 TP53AIP1 TP63 TRAPPC8 TSC22D2 TYMP USH1G UTS2 VNN3P WFDC12 WFDC5 XDH ZBTB43 ZER1 ZNF385A ZNF750

Gene set: BICR22 UPPER AERODIGESTIVE TRACT
